Organism: Homo sapiens
Source: Harmonizome dataset HPO Gene-Disease Associations
Set type: phenotype
Association: gene-phenotype associations by mapping disease genes to disease phenotypes
Measurement: association by data aggregation

Genes (69):
B9D1, B9D2, BAZ1B, BDNF, BRCA2, BRIP1, BTRC, CC2D2A, CEP290, CHN1, CLIP2, COL4A1, DIS3L2, DLX5, ELN, ELP4, ERCC4, ERCC6, FAM111A, FANCA, FANCB, FANCC, FANCD2, FANCE, FANCF,
FANCG, FANCI, FANCL, FANCM, FBN1, FBXW4, FIG4, FOXC1, FOXE3, GJA1, GTF2I, GTF2IRD1, H19, HHAT, LAMB2, LIMK1, LRP2, MITF, MKS1, NDP, PALB2, PAX3, PAX6, PIK3R1, PITX2,
PORCN, POU6F2, RAD51C, RFC2, RPGRIP1, RPGRIP1L, SEM1, SLX4, SOX10, STIM1, TBL2, TCTN2, TMEM216, TMEM231, TMEM67, TP63, WDPCP, WNT10B, WT1

Gene set: aplasia/hypoplasia of the iris
Absence or underdevelopment of the iris. (Human Phenotype Ontology, HP_0008053)
Link: http://compbio.charite.de/hpoweb/showterm?id=HP:0008053
